Regulator (lncRNA or gene): SALL4 (spalt like transcription factor 4)
Species: Homo sapiens
Database: LncTarD

Positively regulated targets (1):
- DANCR (differentiation antagonizing non-protein coding RNA): Gastric cancer, transcriptional regulation, cell proliferation(+);cell invasion(+); PMID 29416741
